# regulation of DNA damage response signal transduction by p53 class mediator

Organism: Mus musculus
Source: miEAA, miRPathDB GO Biological process mature

microRNAs (3):
mmu-miR-1a-3p, mmu-miR-206-3p, mmu-miR-222-3p
